Organism: Homo sapiens
Source: miEAA, GO Annotations indirect mature

microRNAs (4):
hsa-miR-199a-5p, hsa-let-7a-5p, hsa-miR-335-5p, hsa-miR-21-5p

microRNA set: positive regulation of T cell costimulation (GO:2000525)
